Organism: Homo sapiens
Source: miEAA, GO Annotations indirect mature

microRNAs (1):
- hsa-miR-204-5p

microRNA set: skeletal muscle hypertrophy (GO:0014734)
